Organism: Homo sapiens
Source: Enrichr library GTEx Tissues V8 2023
Set type: genes expressed above or below average in a tissue or tissue sample
Resource: https://gtexportal.org/home/

Up-regulated or higher (100):
ACHE, ADCYAP1, AIRE, AVP, B4GAT1, BSX, CALB2, CALCR, CALY, CAMK2N2, CARTPT, CENPVL3, CFC1, CNGB1, CRH, CSMD3, CXXC4, DIRAS3, DLX1, DNER, ECE2, ECEL1, ERAS, FBLL1, FEZF1,
FNDC9, FOXB1, GABRG3, GABRQ, GHRH, GLRA2, GNG8, GRIK1, GRIN2D, GRM7, GSX1, HAP1, HCRT, HCRTR2, HDC, INPP5F, INSM2, KISS1R, LHX5, LUZP2, LY6H, MAGEL2, MC3R, MC4R, NAP1L5,
NGB, NPSR1, NPVF, OTP, OXT, PABPC1L2A, PABPC1L2B, PCDH11Y, PCSK1, PIRT, PLPP4, PNMA5, PRDM12, PRDM13, QRFPR, RAB3C, RND2, RPE65, RTL1, RTP5, SCG2, SCN9A, SLC17A6, SLC6A11, SMIM10L2B,
SMIM17, SMIM18, SNCG, SOX1, SOX11, SOX14, SOX3, SST, SYNGR3, SYT6, TACR3, TMEM114, TMEM17, TMEM196, TMEM255A, TMIE, TRH, TUBB3, UCHL1, VAT1L, VGF, VSTM5, VWC2L, ZBTB8B, ZCCHC12

Gene list: Brain - Hypothalamus Male 60-69
